hereditary spastic paraplegia 88
Mus musculus, Alliance of Genome Resources disease annotations

A hereditary spastic paraplegia characterized by infantile or early childhood onset of lower limb spasticity that slowly progresses with variable severity that has material basis in heterozygous mutation in the KPNA3 gene on chromosome 13q14.2.

Identifier: DOID:0070457
Synonyms: autosomal dominant spastic paraplegia 88; SPG88
Parent terms: is a autosomal dominant disease; is a hereditary spastic paraplegia
Evidence codes: IEA electronic annotation

Associated genes (1):
- Kpna3 (karyopherin subunit alpha 3): implicated via orthology, IEA based on KPNA3 (Hsa)
